Disease: Synovial Hypertrophy
Species: Homo sapiens
Database: DisGeNET, all sources
UMLS: C0410574
Class: Disease or Syndrome

Score 0.3 or more (3):
COL2A1, HLA-B, POMC

Score 0.1 to 0.3 (1):
PRG4

Score below 0.1, mostly text-mined (8):
- TNF (tumor necrosis factor)
- CRP (C-reactive protein)
- HOXD13 (homeobox D13)
- IL6 (interleukin 6)
- SCD (stearoyl-CoA desaturase)
- CCL2 (C-C motif chemokine ligand 2)
- CCL3 (C-C motif chemokine ligand 3)
- VEGFA (vascular endothelial growth factor A)
